increased heart left ventricle weight
Rattus norvegicus, Rat Genome Database, Mammalian Phenotype annotations

greater than average weight of the heart left ventricle compared to the average for a particular population

Identifier: MP:0003915
Synonyms: increased left ventricle weight
Parent terms: is a increased heart left ventricle size; is a abnormal heart left ventricle weight

Genes whose perturbation gives this phenotype (1):
- Lepr (leptin receptor): PMID:32710530
